negative regulation of glial cell proliferation
Gallus gallus, Gene Ontology annotations

Any process that stops or decreases the rate or extent of glial cell proliferation.

Identifier: GO:0060253
Parent terms: is a negative regulation of cell population proliferation; is a negative regulation of gliogenesis; is a regulation of glial cell proliferation
Regulates: negatively regulates glial cell proliferation
Aspect: biological process
Evidence codes: IEA electronic annotation

Genes annotated directly (3):
- HES1 (hes family bHLH transcription factor 1): involved in, IEA
- NOTCH1 (notch 1): involved in, IEA
- SOX11 (SRY-box 11): involved in, IEA
